Cell type: Delta cells
Species: Mus musculus
Database: PanglaoDB
Organ: Pancreas
Germ layer: Endoderm

Canonical markers (32):
- Baiap3 (BAI1-associated protein 3)
- Bche (butyrylcholinesterase)
- Bhlhe41 (basic helix-loop-helix family, member e41)
- Casr (calcium-sensing receptor)
- Edn3 (endothelin 3)
- Ehf (ets homologous factor)
- Etv1 (ets variant 1)
- Ffar4 (free fatty acid receptor 4)
- Frzb (frizzled-related protein)
- Fxyd2 (FXYD domain-containing ion transport regulator 2)
- Gabrb3 (GABRB3, gamma-aminobutyric acid type A receptor subunit beta 3)
- Gabrg2 (gamma-aminobutyric acid type A receptor, subunit gamma 2)
- Ghsr (growth hormone secretagogue receptor)
- Hhex (hematopoietically expressed homeobox)
- Iapp (islet amyloid polypeptide)
- Isl1 (ISL1 transcription factor, LIM/homeodomain)
- Kcnk16 (potassium channel, subfamily K, member 16)
- Lcorl (ligand dependent nuclear receptor corepressor-like)
- Lepr (leptin receptor)
- Nptx2 (neuronal pentraxin 2)
- Pax4 (paired box 4)
- Pcsk1 (proprotein convertase subtilisin/kexin type 1)
- Pcsk9 (proprotein convertase subtilisin/kexin type 9)
- Pdx1 (pancreatic and duodenal homeobox 1)
- Rbp4 (retinol binding protein 4, plasma)
- Pou3f1 (POU domain, class 3, transcription factor 1)
- Prg4 (proteoglycan 4 (megakaryocyte stimulating factor, articular superficial zone protein))
- Resp18 (regulated endocrine-specific protein 18)
- Scgn (secretagogin, EF-hand calcium binding protein)
- Sst (somatostatin)
- Ucp2 (uncoupling protein 2 (mitochondrial, proton carrier))
- Unc5b (unc-5 netrin receptor B)
